Gene set: TG(18:3(9Z,12Z,15Z)/22:6(4Z,7Z,10Z,13Z,16Z,19Z)/18:3(9Z,12Z,15Z))
Species: Homo sapiens
Database: Harmonizome dataset HMDB Metabolites of Enzymes
Link: http://www.hmdb.ca/metabolites/HMDB55344
Set type: metabolite
Association: protein-metabolite associations by manual literature curation
Measurement: association by literature curation

Genes (34):
APOA1 MOGAT3 CPT2 PNPLA3 APOB PLB1 APOC3 CEL APOA5 PNPLA4 PNLIPRP1 MGLL LPL PNLIP CD36 CPT1A CPT1B APOE APOA4 PNLIPRP2 LIPG LIPF P4HB LIPE LIPC
MTTP DGAT2 CETP CES1 DGAT1 MOGAT2 MOGAT1 SLC27A1 LIPA
